Organism: Caenorhabditis elegans
Source: Alliance of Genome Resources curated wild-type expression (part 2 of 5)
Further genes annotated only to more specific terms: 651

Genes expressed here, continued:
- ZK287.1: (Nematoda Life Stage, in situ reporter) PMID:15338614
- orai-1: (Nematoda Life Stage, in situ reporter) PMID:15338614
- npax-3: (Nematoda Life Stage, in situ reporter) PMID:17244357
- cyd-1: (Nematoda Life Stage, in situ reporter) PMID:10518501
- oig-4: (Nematoda Life Stage, in situ reporter) PMID:21252855
- glb-27: (Nematoda Life Stage, in situ reporter) PMID:18844991
- tre-4: (Nematoda Life Stage, in situ reporter) PMID:15338614
- mfb-1: (Nematoda Life Stage, in situ reporter) PMID:15507120; (Nematoda Life Stage, in situ reporter) PMID:15338614
- mboa-6: (Nematoda Life Stage, in situ reporter) PMID:15338614
- sti-1: (Nematoda Life Stage, in situ reporter) PMID:15338614
- sre-45: (Nematoda Life Stage, in situ reporter) PMID:15338614
- sup-9: (Nematoda Life Stage, in situ reporter) PMID:14534247
- sra-2 (Serpentine receptor class alpha-2): (Nematoda Life Stage, in situ reporter) PMID:29293491
- lst-6: (Nematoda Life Stage, in situ reporter) PMID:15338614
- plp-1: (Nematoda Life Stage, in situ reporter) PMID:15338614
- T28D6.4: (Nematoda Life Stage, in situ reporter) PMID:15338614
- let-7: (Nematoda Life Stage, in situ reporter) PMID:23201578; (Nematoda Life Stage, in situ reporter) PMID:23599497; 1 more
- Y54F10AL.1: (Nematoda Life Stage, in situ reporter) PMID:15338614
- gnrr-1: (Nematoda Life Stage, in situ reporter) PMID:19543383
- sru-31: (Nematoda Life Stage, in situ reporter) PMID:15338614
- rnp-9: (Nematoda Life Stage, in situ reporter) PMID:25061667
- srsx-6: (Nematoda Life Stage, in situ reporter) PMID:29293491
- gpa-4: (Nematoda Life Stage, in situ reporter) PMID:34423282
- epn-1: (Nematoda Life Stage, in situ reporter) PMID:15338614
- nhr-11: (L2 larva Ce, in situ reporter) PMID:22901814; (adult Ce, in situ reporter) PMID:22901814
- T27A8.2: (Nematoda Life Stage, in situ reporter) PMID:17244357
- hmg-1.2: (Nematoda Life Stage, in situ reporter) PMID:15338614
- ndk-1: (Nematoda Life Stage, in situ reporter) PMID:23900546; (Nematoda Life Stage, in situ reporter) PMID:15338614
- gfat-1: (Nematoda Life Stage, in situ reporter) PMID:15338614
- die-1: (L2 larva Ce, in situ reporter) PMID:22901814; (L3 larva Ce, in situ reporter) PMID:22901814
- srz-42: (Nematoda Life Stage, in situ reporter) PMID:15338614; (Nematoda Life Stage, in situ reporter) PMID:29293491
- let-2: (Nematoda Life Stage, in situ reporter) PMID:15338614
- rfc-2: (Nematoda Life Stage, in situ reporter) PMID:15338614
- xbx-1: (Nematoda Life Stage, in situ reporter) PMID:17244357; (Nematoda Life Stage, in situ reporter) PMID:22683808
- dnc-5: (Nematoda Life Stage, in situ reporter) PMID:15338614
- ceh-79: (Nematoda Life Stage, in situ reporter) PMID:17244357
- rpn-3: (Nematoda Life Stage, in situ reporter) PMID:15338614
- srz-99: (Nematoda Life Stage, in situ reporter) PMID:15338614
- F08G12.1: (Nematoda Life Stage, in situ reporter) PMID:17612406; (Nematoda Life Stage, in situ reporter) PMID:18284693; 1 more
- M106.3: (Nematoda Life Stage, in situ reporter) PMID:15338614
- vang-1: (Nematoda Life Stage, in situ reporter) PMID:21912529
- rnf-113: (Nematoda Life Stage, in situ reporter) PMID:17244357; (Nematoda Life Stage, in situ reporter) PMID:21611156
- ceh-38 (Homeobox protein ceh-38;One cut domain family member): (Nematoda Life Stage, in situ reporter) PMID:9661672; (Nematoda Life Stage, in situ reporter) PMID:17244357; 1 more
- tdc-1: (L2 larva Ce, in situ reporter) PMID:22901814
- mir-44: (Nematoda Life Stage, in situ reporter) PMID:18981266
- abf-1: (Nematoda Life Stage, in situ reporter) PMID:17526726
- xnp-1: (Nematoda Life Stage, in situ reporter) PMID:15338614; (Nematoda Life Stage, in situ reporter) PMID:15328017
- glb-16: (Nematoda Life Stage, in situ reporter) PMID:18844991
- madf-11 (MADF domain-containing protein): (Nematoda Life Stage, in situ reporter) PMID:18629017
- dhs-9 (Dehydrogenase/reductase SDR family member 1): (Nematoda Life Stage, in situ reporter) PMID:15338614
- D2007.1: (Nematoda Life Stage, in situ reporter) PMID:17848203
- mask-1: (Nematoda Life Stage, in situ reporter) PMID:15338614
- ham-3: (Nematoda Life Stage, in situ reporter) PMID:15338614
- dis-3: (Nematoda Life Stage, in situ reporter) PMID:15338614
- acr-5: (Nematoda Life Stage, in situ reporter) PMID:10557206; (Nematoda Life Stage, in situ reporter) PMID:15338614
- F28A10.1: (Nematoda Life Stage, in situ reporter) PMID:15338614
- snpc-4 (snRNA-activating protein complex subunit 4 homolog): (Nematoda Life Stage, in situ reporter) PMID:21177963
- inx-11: (Nematoda Life Stage, in situ reporter) PMID:12064609
- npp-18: (Nematoda Life Stage, in situ reporter) PMID:15338614
- glb-32 (Globin domain-containing protein): (Nematoda Life Stage, in situ reporter) PMID:18844991
- mab-23 (DM domain-containing protein mab-23): (Nematoda Life Stage, in situ reporter) PMID:12231628
- ntfc-1: (Nematoda Life Stage, in situ reporter) PMID:15338614
- lag-1: (L1 larva Ce, in situ reporter) PMID:34232959
- adah-1: (Nematoda Life Stage, in situ reporter) PMID:15338614
- mir-81: (Nematoda Life Stage, in situ reporter) PMID:18981266
- kel-20: (Nematoda Life Stage, in situ reporter) PMID:15338614
- sre-24 (Serpentine Receptor, class E (epsilon)): (Nematoda Life Stage, in situ reporter) PMID:15338614
- cye-1: (Nematoda Life Stage, in situ reporter) PMID:15338614
- cbp-1 (Protein cbp-1): (Nematoda Life Stage, in situ reporter) PMID:15338614
- srz-45: (Nematoda Life Stage, in situ reporter) PMID:15338614
- C30F12.2: (Nematoda Life Stage, in situ reporter) PMID:15338614
- hlh-25: (larva Ce, in situ reporter) PMID:26438299; (dauer larva Ce, in situ reporter) PMID:26438299; 1 more
- tag-196: (Nematoda Life Stage, in situ reporter) PMID:15338614
- K03A1.4: (Nematoda Life Stage, in situ reporter) PMID:16480708
- gcy-28: (Nematoda Life Stage, in situ reporter) PMID:16547101
- spg-20: (Nematoda Life Stage, in situ reporter) PMID:15338614
- dnj-4: (Nematoda Life Stage, in situ reporter) PMID:15338614
- snx-1: (Nematoda Life Stage, in situ reporter) PMID:15338614
- fkh-10: (L2 larva Ce, in situ reporter) PMID:22901814
- T16G1.6 (CHK kinase-like domain-containing protein): (Nematoda Life Stage, in situ reporter) PMID:20929438
- sup-1: (Nematoda Life Stage, in situ reporter) PMID:23051648
- lim-8: (Nematoda Life Stage, in situ reporter) PMID:17761533
- rga-6: (Nematoda Life Stage, in situ reporter) PMID:15338614
- ins-21: (Nematoda Life Stage, in situ reporter) PMID:23539137
- ckk-1: (Nematoda Life Stage, in situ reporter) PMID:12231504
- pha-4: (Nematoda Life Stage, in situ reporter) PMID:21177963; (Nematoda Life Stage, in situ reporter) PMID:17476212
- fkh-5: (Nematoda Life Stage, in situ reporter) PMID:12568714
- mtm-3: (Nematoda Life Stage, in situ reporter) PMID:12788949
- snf-3: (Nematoda Life Stage, in situ reporter) PMID:15338614
- mboa-1: (Nematoda Life Stage, in situ reporter) PMID:15338614
- gst-4 (Glutathione S-transferase 4): (Nematoda Life Stage, in situ reporter) PMID:15338614
- T23G5.2: (Nematoda Life Stage, in situ reporter) PMID:15338614
- F20H11.4: (Nematoda Life Stage, in situ reporter) PMID:15338614
- tba-2: (Nematoda Life Stage, expression assay) PMID:27654945
- ari-1.4: (Nematoda Life Stage, in situ reporter) PMID:15338614
- grl-25: (Nematoda Life Stage, in situ reporter) PMID:15338614
- nft-1: (Nematoda Life Stage, in situ reporter) PMID:15338614
- ins-23: (adult Ce, in situ reporter) PMID:29303423; (dauer larva Ce, in situ reporter) PMID:29303423; 1 more
- osm-12: (Nematoda Life Stage, in situ reporter) PMID:22683808; (Nematoda Life Stage, in situ reporter) PMID:15338614
- ins-36: (Nematoda Life Stage, in situ reporter) PMID:23539137
- nud-2 (Protein nud-2): (Nematoda Life Stage, expression assay) PMID:29348144
- sptf-2 (Specificity protein transcription factor 2): (Nematoda Life Stage, in situ reporter) PMID:17244357; (Nematoda Life Stage, in situ reporter) PMID:24569038
- plx-1: (Nematoda Life Stage, in situ reporter) PMID:15338614
- F18H3.1: (Nematoda Life Stage, in situ reporter) PMID:24098140
- haf-7: (Nematoda Life Stage, in situ reporter) PMID:15338614
- oig-1: (Nematoda Life Stage, in situ reporter) PMID:26083757; (Nematoda Life Stage, in situ reporter) PMID:26387713
- asm-1: (Nematoda Life Stage, in situ reporter) PMID:15338614
- mir-124: (Nematoda Life Stage, in situ reporter) PMID:29481550
- vps-54: (Nematoda Life Stage, in situ reporter) PMID:15338614
- srab-20 (Serpentine Receptor, class AB (Class A-like)): (Nematoda Life Stage, in situ reporter) PMID:15338614
- mrpl-38: (Nematoda Life Stage, in situ reporter) PMID:15338614
- nte-1: (Nematoda Life Stage, in situ reporter) PMID:15338614
- F54F2.9: (Nematoda Life Stage, in situ reporter) PMID:17244357
- kqt-3: (Nematoda Life Stage, in situ reporter) PMID:15797864
- cmk-1 (Calcium/calmodulin-dependent protein kinase type 1): (Nematoda Life Stage, in situ reporter) PMID:32550391; (Nematoda Life Stage, in situ reporter) PMID:15338614
- ceh-41 (Homeobox domain-containing protein): (Nematoda Life Stage, in situ reporter) PMID:17244357
- kcc-2 (K+/Cl-Cotransporter): (Nematoda Life Stage, in situ reporter) PMID:19675228
- hsp-3 (Heat shock 70 kDa protein C): (Nematoda Life Stage, in situ reporter) PMID:15338614; (Nematoda Life Stage, in situ reporter) PMID:18458060
- his-64: (Nematoda Life Stage, in situ reporter) PMID:15338614
- atg-4.1: (Nematoda Life Stage, in situ reporter) PMID:15338614; (Nematoda Life Stage, in situ reporter) PMID:17244357
- glb-6: (Nematoda Life Stage, in situ reporter) PMID:18844991
- gap-3: (Nematoda Life Stage, in situ reporter) PMID:18805410
- unc-63: (Nematoda Life Stage, in situ reporter) PMID:15280391; (Nematoda Life Stage, in situ reporter) PMID:16672334; 1 more
- nhr-123: (Nematoda Life Stage, in situ reporter) PMID:17244357
- nlp-69: (Nematoda Life Stage, in situ reporter) PMID:22087002
- R10F2.5: (Nematoda Life Stage, in situ reporter) PMID:15338614
- lep-2: (all stages Ce, in situ reporter) PMID:26811380
- srr-4: (Nematoda Life Stage, in situ reporter) PMID:29293491
- cln-3.2: (Nematoda Life Stage, in situ reporter) PMID:15338614
- unc-39: (Nematoda Life Stage, in situ reporter) PMID:15338614; (Nematoda Life Stage, in situ reporter) PMID:17244357
- alh-1: (Nematoda Life Stage, in situ reporter) PMID:15338614
- flp-5: (Nematoda Life Stage, in situ reporter) PMID:15338614
- eif-3.B: (Nematoda Life Stage, in situ reporter) PMID:15338614
- irx-1: (Nematoda Life Stage, in situ reporter) PMID:22031882; (Nematoda Life Stage, in situ reporter) PMID:17244357
- mdl-1: (Nematoda Life Stage, in situ reporter) PMID:21177963; (L1 larva Ce, in situ reporter) PMID:22901814
- hum-1: (Nematoda Life Stage, in situ reporter) PMID:15338614
- ser-2: (Nematoda Life Stage, in situ reporter) PMID:23565061
- atg-18: (Nematoda Life Stage, in situ reporter) PMID:15338614
- F16B12.6: (L3 larva Ce, in situ reporter) PMID:22901814
- cdh-4: (Nematoda Life Stage, in situ reporter) PMID:18328472; (Nematoda Life Stage, in situ reporter) PMID:16480708; 1 more
- ace-3: (Nematoda Life Stage, in situ reporter) PMID:12911746
- pad-2: (Nematoda Life Stage, in situ reporter) PMID:15338614
- fath-1: (Nematoda Life Stage, in situ reporter) PMID:15338614
- pdp-1: (Nematoda Life Stage, in situ reporter) PMID:21533078
- nifk-1: (Nematoda Life Stage, in situ reporter) PMID:15338614
- serp-1.1: (Nematoda Life Stage, in situ reporter) PMID:15338614
- kap-1: (Nematoda Life Stage, in situ reporter) PMID:15338614
- trmt-10C.2: (Nematoda Life Stage, in situ reporter) PMID:15338614
- apl-1: (Nematoda Life Stage, in situ reporter) PMID:26125944; (Nematoda Life Stage, in situ reporter) PMID:21307258
- ddb-1: (Nematoda Life Stage, in situ reporter) PMID:17145765
- mdt-15: (Nematoda Life Stage, in situ reporter) PMID:16651656; (Nematoda Life Stage, in situ reporter) PMID:15338614
- cyld-1: (Nematoda Life Stage, in situ reporter) PMID:24098140
- ntl-2.1: (Nematoda Life Stage, in situ reporter) PMID:15338614
- str-111: (Nematoda Life Stage, in situ reporter) PMID:15338614
- T04B8.5: (Nematoda Life Stage, in situ reporter) PMID:15338614
- sym-4: (Nematoda Life Stage, in situ reporter) PMID:15338614
- nob-1: (Nematoda Life Stage, in situ reporter) PMID:17244357; (Nematoda Life Stage, in situ reporter) PMID:15338614
- rfl-1: (Nematoda Life Stage, in situ reporter) PMID:19528325; (Nematoda Life Stage, in situ reporter) PMID:15338614
- srd-15: (Nematoda Life Stage, in situ reporter) PMID:15338614
- C09F5.1: (Nematoda Life Stage, in situ reporter) PMID:29534049
- ceh-43: (Nematoda Life Stage, in situ reporter) PMID:23788625
- F55C12.4: (Nematoda Life Stage, in situ reporter) PMID:17612406
- lron-9: (Nematoda Life Stage, in situ reporter) PMID:22138642
- ins-4 (putative insulin-like peptide beta-type 1): (Nematoda Life Stage, in situ reporter) PMID:30487179; (Nematoda Life Stage, in situ reporter) PMID:23539137
- set-1: (Nematoda Life Stage, in situ reporter) PMID:15338614
- cbpl-1: (Nematoda Life Stage, in situ reporter) PMID:21611156; (Nematoda Life Stage, in situ reporter) PMID:15338614
- pars-2: (Nematoda Life Stage, in situ reporter) PMID:15338614
- tgt-2: (Nematoda Life Stage, in situ reporter) PMID:15338614
- arl-3: (Nematoda Life Stage, in situ reporter) PMID:15576487
- sma-1: (Nematoda Life Stage, in situ reporter) PMID:16458514
- T28D9.1: (Nematoda Life Stage, in situ reporter) PMID:15338614
- pde-1 (Phosphodiesterase;putative 3',5'-cyclic phosphodiesterase pde-1): (Nematoda Life Stage, in situ reporter) PMID:15338614
- kin-14: (Nematoda Life Stage, in situ reporter) PMID:24098140
- ceh-18: (Nematoda Life Stage, in situ reporter) PMID:17244357
- C23G10.10: (Nematoda Life Stage, in situ reporter) PMID:15338614
- tep-1: (Nematoda Life Stage, in situ reporter) PMID:15338614
- crt-1: (Nematoda Life Stage, immunohistochemistry) PMID:11553721
- stam-1: (Nematoda Life Stage, in situ reporter) PMID:17581863
- pptr-2: (Nematoda Life Stage, in situ reporter) PMID:15338614
- cec-5: (Nematoda Life Stage, in situ reporter) PMID:22901814
- ser-7 (G-protein coupled receptors family 1 profile domain-containing protein): (Nematoda Life Stage, in situ reporter) PMID:17082916; (Nematoda Life Stage, in situ reporter) PMID:14568548; 2 more
- cyp-14A3: (Nematoda Life Stage, in situ reporter) PMID:15338614
- str-121: (Nematoda Life Stage, in situ reporter) PMID:29293491
- nhr-64 (Nuclear hormone receptor family member nhr-64): (Nematoda Life Stage, in situ reporter) PMID:14738886
- srx-9: (Nematoda Life Stage, in situ reporter) PMID:15338614
- calu-2: (Nematoda Life Stage, in situ reporter) PMID:18284693
- ceh-51: (Nematoda Life Stage, in situ reporter) PMID:15338614
- C47E12.3: (Nematoda Life Stage, in situ reporter) PMID:35192599
- srh-79: (Nematoda Life Stage, in situ reporter) PMID:15338614
- syg-1: (Nematoda Life Stage, in situ reporter) PMID:17612406; (Nematoda Life Stage, in situ reporter) PMID:12628183
- cal-2: (Nematoda Life Stage, in situ reporter) PMID:34549172
- sre-51: (Nematoda Life Stage, in situ reporter) PMID:11997343
- lep-5: (Nematoda Life Stage, RNA in situ) PMID:30956008
- igcm-1: (Nematoda Life Stage, in situ reporter) PMID:19341471; (Nematoda Life Stage, in situ reporter) PMID:15338614
- acr-14: (Nematoda Life Stage, in situ reporter) PMID:15780142; (Nematoda Life Stage, in situ reporter) PMID:28317880
- tub-1: (Nematoda Life Stage, in situ reporter) PMID:22683808
- ins-35: (Nematoda Life Stage, in situ reporter) PMID:25128585; (Nematoda Life Stage, in situ reporter) PMID:23539137
- F53B1.2: (Nematoda Life Stage, in situ reporter) PMID:15338614
- pgp-8: (Nematoda Life Stage, in situ reporter) PMID:15522294
- gcy-5: (Nematoda Life Stage, in situ reporter) PMID:15338614
- ptr-5: (Nematoda Life Stage, in situ reporter) PMID:15338614
- mir-243: (Nematoda Life Stage, in situ reporter) PMID:18981266
- pros-1: (Nematoda Life Stage, in situ reporter) PMID:23334499; (Nematoda Life Stage, in situ reporter) PMID:17244357
- dgk-3: (Nematoda Life Stage, in situ reporter) PMID:15338614
- ncs-1: (Nematoda Life Stage, in situ reporter) PMID:28143932
- nmy-1: (Nematoda Life Stage, in situ reporter) PMID:15338614
- ret-1: (2-fold embryo Ce, in situ reporter) PMID:27821431
- gly-12: (Nematoda Life Stage, in situ reporter) PMID:15338614
- nhr-153: (Nematoda Life Stage, in situ reporter) PMID:20460175
- nhr-166: (Nematoda Life Stage, in situ reporter) PMID:17244357
- srh-130 (Serpentine Receptor, class H): (Nematoda Life Stage, in situ reporter) PMID:29293491
- pabp-2: (Nematoda Life Stage, in situ reporter) PMID:15338614
- ser-6: (Nematoda Life Stage, in situ reporter) PMID:22124329; (Nematoda Life Stage, in situ reporter) PMID:18522834
- imp-1: (Nematoda Life Stage, in situ reporter) PMID:15338614
- gem-1: (Nematoda Life Stage, in situ reporter) PMID:19087963
- glb-30: (Nematoda Life Stage, in situ reporter) PMID:18844991
- set-16 (PHD-type domain-containing protein): (Nematoda Life Stage, in situ reporter) PMID:17244357
- fan-1: (Nematoda Life Stage, in situ reporter) PMID:17244357
- ceh-74: (Nematoda Life Stage, in situ reporter) PMID:15338614
- F42A10.5: (adult Ce, in situ reporter) PMID:20226563; (larva Ce, in situ reporter) PMID:20226563
- hsp-16.48: (Nematoda Life Stage, in situ reporter) PMID:1550963; (Nematoda Life Stage, in situ reporter) PMID:26773049
- pptr-1: (Nematoda Life Stage, in situ reporter) PMID:19249087; (Nematoda Life Stage, in situ reporter) PMID:15338614
- mrps-23 (Small ribosomal subunit protein mS23): (Nematoda Life Stage, in situ reporter) PMID:15338614
- hinf-1: (Nematoda Life Stage, in situ reporter) PMID:15338614
- lin-24: (Nematoda Life Stage, in situ reporter) PMID:15338614
- secs-1: (Nematoda Life Stage, in situ reporter) PMID:17244357
- frl-1 (GBD/FH3 domain-containing protein): (Nematoda Life Stage, in situ reporter) PMID:15338614
- pat-12: (Nematoda Life Stage, in situ reporter) PMID:21130760
- sre-25: (Nematoda Life Stage, in situ reporter) PMID:15338614
- cpx-1: (Nematoda Life Stage, in situ reporter) PMID:21215634
- dcap-1: (Nematoda Life Stage, in situ reporter) PMID:15338614
- tax-6: (Nematoda Life Stage, immunohistochemistry) PMID:12221132; (Nematoda Life Stage, in situ reporter) PMID:12221132; 2 more
- nck-1: (Nematoda Life Stage, in situ reporter) PMID:15338614; (Nematoda Life Stage, in situ reporter) PMID:21443870; 1 more
- fkh-7: (Nematoda Life Stage, in situ reporter) PMID:23586691; (Nematoda Life Stage, in situ reporter) PMID:12568714
- timp-1 (NTR domain-containing protein): (Nematoda Life Stage, in situ reporter) PMID:30992386
- F53E4.1: (Nematoda Life Stage, in situ reporter) PMID:15338614
- daf-28: (Nematoda Life Stage, in situ reporter) PMID:25128585; (Nematoda Life Stage, in situ reporter) PMID:27926939; 1 more
- ins-8: (Nematoda Life Stage, in situ reporter) PMID:23539137
- F47B10.3: (adult Ce, in situ reporter) PMID:20226563; (larva Ce, in situ reporter) PMID:20226563
- ceh-14: (L2 larva Ce, in situ reporter) PMID:22901814; (L4 larva Ce, in situ reporter) PMID:22901814; 1 more
- nhr-30: (Nematoda Life Stage, in situ reporter) PMID:15338614
- srt-29: (Nematoda Life Stage, in situ reporter) PMID:15338614
- dop-3: (Nematoda Life Stage, in situ reporter) PMID:32468214; (Nematoda Life Stage, in situ reporter) PMID:15378064
- nlp-15: (Nematoda Life Stage, in situ reporter) PMID:17612406; (Nematoda Life Stage, in situ reporter) PMID:10676452; 1 more
- srh-15: (Nematoda Life Stage, in situ reporter) PMID:15338614
- nhr-208: (Nematoda Life Stage, in situ reporter) PMID:20460175
- mlp-1: (Nematoda Life Stage, in situ reporter) PMID:15338614; (Nematoda Life Stage, in situ reporter) PMID:21611156
- tbc-18 (RUN and TBC1 domain-containing protein 3): (Nematoda Life Stage, in situ reporter) PMID:15338614
- mir-84: (Nematoda Life Stage, in situ reporter) PMID:29481550; (Nematoda Life Stage, in situ reporter) PMID:18981266
- nurf-1 (Bromo domain-containing protein;Bromodomain-containing protein;DDT domain-containing protein;Nucleosome-remodeling factor subunit NURF301;Nucleosome-remodeling factor subunit NURF301-like): (Nematoda Life Stage, in situ reporter) PMID:23586691
- daf-1: (Nematoda Life Stage, in situ reporter) PMID:30266591
- gpc-1: (Nematoda Life Stage, in situ reporter) PMID:15338614
- dock-11: (Nematoda Life Stage, in situ reporter) PMID:15338614
- gpa-6 (Guanine nucleotide-binding protein alpha-6 subunit): (Nematoda Life Stage, in situ reporter) PMID:15338614
- ncs-7: (Nematoda Life Stage, in situ reporter) PMID:22087002; (Nematoda Life Stage, in situ reporter) PMID:25653349
- ncx-9: (Nematoda Life Stage, in situ reporter) PMID:23893482
- C50F4.4 (COMM domain-containing protein): (Nematoda Life Stage, in situ reporter) PMID:18284693
- glb-14: (Nematoda Life Stage, in situ reporter) PMID:18844991
- C11D2.4: (Nematoda Life Stage, in situ reporter) PMID:15338614
- npr-1: (Nematoda Life Stage, in situ reporter) PMID:28143932; (Nematoda Life Stage, in situ reporter) PMID:9741632
- cdk-12: (Nematoda Life Stage, in situ reporter) PMID:15338614
- hbl-1: (Nematoda Life Stage, in situ reporter) PMID:17244357
- egl-18: (Nematoda Life Stage, in situ reporter) PMID:17244357
- ric-4: (Nematoda Life Stage, in situ reporter) PMID:15338614
- ins-9: (Nematoda Life Stage, in situ reporter) PMID:23539137; (Nematoda Life Stage, in situ reporter) PMID:25128585
- nhr-133: (Nematoda Life Stage, in situ reporter) PMID:17244357
- dao-5: (Nematoda Life Stage, in situ reporter) PMID:15338614
- fln-1: (Nematoda Life Stage, in situ reporter) PMID:15338614
- sra-14 (G protein-coupled receptor): (Nematoda Life Stage, in situ reporter) PMID:15338614
- ser-3: (Nematoda Life Stage, in situ reporter) PMID:15338614; (Nematoda Life Stage, in situ reporter) PMID:14568548; 1 more
- R166.2: (Nematoda Life Stage, in situ reporter) PMID:15338614
- nfyc-1: (Nematoda Life Stage, RNA in situ) PMID:15704008
- odr-4: (Nematoda Life Stage, in situ reporter) PMID:22683808
- pdhb-1: (Nematoda Life Stage, in situ reporter) PMID:15338614
- shw-3: (Nematoda Life Stage, in situ reporter) PMID:19387491
- C54D10.10: (Nematoda Life Stage, in situ reporter) PMID:15338614
- fmo-4: (Nematoda Life Stage, in situ reporter) PMID:15338614
- D2096.11: (Nematoda Life Stage, in situ reporter) PMID:15338614
- srx-113: (Nematoda Life Stage, in situ reporter) PMID:29293491; (Nematoda Life Stage, in situ reporter) PMID:15338614
- nhr-66: (Nematoda Life Stage, expression assay) PMID:33259792; (Nematoda Life Stage, in situ reporter) PMID:23586691
- sel-8: (Nematoda Life Stage, in situ reporter) PMID:10884418
- cgef-1: (Nematoda Life Stage, in situ reporter) PMID:29515755
- srz-67: (Nematoda Life Stage, in situ reporter) PMID:15338614
- nra-4: (Nematoda Life Stage, in situ reporter) PMID:15338614
- glb-25: (Nematoda Life Stage, in situ reporter) PMID:18844991
- cct-7: (Nematoda Life Stage, in situ reporter) PMID:15338614
- tre-3: (Nematoda Life Stage, in situ reporter) PMID:15338614
- dhc-4: (Nematoda Life Stage, in situ reporter) PMID:15338614
- skn-1 (BZIP domain-containing protein;Protein skinhead-1): (Nematoda Life Stage, in situ reporter) PMID:21177963
- pelo-1 (Protein pelota homolog): (Nematoda Life Stage, in situ reporter) PMID:15338614
- unc-101: (Nematoda Life Stage, in situ reporter) PMID:15338614
- pat-2: (Nematoda Life Stage, in situ reporter) PMID:15338614
- hpk-1: (L3 larva Ce, in situ reporter) PMID:29036198
- osm-6 (Intraflagellar transport protein 52 C-terminal domain-containing protein): (Nematoda Life Stage, in situ reporter) PMID:22683808; (Nematoda Life Stage, in situ reporter) PMID:17244357
- tbc-10: (Nematoda Life Stage, in situ reporter) PMID:15338614
- npax-2: (Nematoda Life Stage, in situ reporter) PMID:17244357
- unc-42: (L2 larva Ce, in situ reporter) PMID:22901814; (Nematoda Life Stage, immunohistochemistry) PMID:10207148
- tbc-11: (Nematoda Life Stage, in situ reporter) PMID:15338614
- ceh-7 (Homeobox protein ceh-7): (Nematoda Life Stage, in situ reporter) PMID:17244357
- flp-13: (Nematoda Life Stage, in situ reporter) PMID:17612406
- frm-4: (Nematoda Life Stage, in situ reporter) PMID:15338614
- egli-1: (Nematoda Life Stage, in situ reporter) PMID:15338614
- sop-3: (Nematoda Life Stage, in situ reporter) PMID:11171401
- T26C12.1: (Nematoda Life Stage, in situ reporter) PMID:15338614
- hpo-30: (Nematoda Life Stage, in situ reporter) PMID:23889932
- srd-36: (Nematoda Life Stage, in situ reporter) PMID:15338614
- spot-1: (Nematoda Life Stage, in situ reporter) PMID:15338614
- ZK632.4: (Nematoda Life Stage, in situ reporter) PMID:15338614
- cpn-3: (Nematoda Life Stage, in situ reporter) PMID:17848203; (Nematoda Life Stage, in situ reporter) PMID:21611156
- Y19D10A.10: (Nematoda Life Stage, in situ reporter) PMID:15338614
- jun-1: (Nematoda Life Stage, in situ reporter) PMID:23586691
- bkip-1: (Nematoda Life Stage, in situ reporter) PMID:21148004
- ddr-2: (Nematoda Life Stage, in situ reporter) PMID:23147028; (Nematoda Life Stage, in situ reporter) PMID:15338614
- unc-13 (Phorbol ester/diacylglycerol-binding protein unc-13;Protein kinase C): (Nematoda Life Stage, in situ reporter) PMID:15338614; (Nematoda Life Stage, in situ reporter) PMID:11377834
- ceh-36: (Nematoda Life Stage, in situ reporter) PMID:17244357
- npax-1: (Nematoda Life Stage, in situ reporter) PMID:17244357
- cct-4: (Nematoda Life Stage, in situ reporter) PMID:15338614
- K08C7.4: (Nematoda Life Stage, in situ reporter) PMID:33978570
- atp-2: (Nematoda Life Stage, in situ reporter) PMID:15338614
- rfip-1: (Nematoda Life Stage, in situ reporter) PMID:26539892
- hecw-1: (Nematoda Life Stage, in situ reporter) PMID:24098140
- lin-65: (Nematoda Life Stage, in situ reporter) PMID:27133166
- tsn-1: (Nematoda Life Stage, in situ reporter) PMID:15338614
- unc-104: (Nematoda Life Stage, in situ reporter) PMID:11356862; (Nematoda Life Stage, in situ reporter) PMID:15338614; 1 more
- mccc-1: (Nematoda Life Stage, in situ reporter) PMID:15338614
- gtf-2H4: (Nematoda Life Stage, in situ reporter) PMID:15338614
- sul-3: (Nematoda Life Stage, in situ reporter) PMID:15338614
- aptf-3: (Nematoda Life Stage, in situ reporter) PMID:17244357
- nhr-231: (Nematoda Life Stage, in situ reporter) PMID:17244357
- dnj-17: (Nematoda Life Stage, in situ reporter) PMID:27185401
- lonp-1: (Nematoda Life Stage, in situ reporter) PMID:15338614
- cyp-37A1 (CYtochrome P450 family): (Nematoda Life Stage, in situ reporter) PMID:15338614
- Y32H12A.1: (Nematoda Life Stage, in situ reporter) PMID:15338614
- rpl-32: (Nematoda Life Stage, in situ reporter) PMID:15338614
- nhr-4: (Nematoda Life Stage, in situ reporter) PMID:16458514; (Nematoda Life Stage, in situ reporter) PMID:22683808; 1 more
- unc-130: (Nematoda Life Stage, in situ reporter) PMID:21177963
- acr-16: (Nematoda Life Stage, in situ reporter) PMID:17081982
- T09B4.8: (Nematoda Life Stage, in situ reporter) PMID:15338614
- bris-1: (Nematoda Life Stage, in situ reporter) PMID:15338614
- mir-266: (Nematoda Life Stage, in situ reporter) PMID:18981266
- npr-15: (Nematoda Life Stage, in situ reporter) PMID:22124329
- F10E7.5: (Nematoda Life Stage, in situ reporter) PMID:15338614
- mapk-15: (Nematoda Life Stage, in situ reporter) PMID:28745435; (Nematoda Life Stage, in situ reporter) PMID:28842414
- panl-2: (Nematoda Life Stage, in situ reporter) PMID:15338614
- sto-4: (Nematoda Life Stage, in situ reporter) PMID:17612406
- ceh-48: (Nematoda Life Stage, in situ reporter) PMID:17244357; (Nematoda Life Stage, in situ reporter) PMID:15338614
- mcm-3AP: (Nematoda Life Stage, in situ reporter) PMID:15338614
- nhr-239: (Nematoda Life Stage, in situ reporter) PMID:22690911
- pdk-1: (Nematoda Life Stage, in situ reporter) PMID:26842781; (Nematoda Life Stage, in situ reporter) PMID:10364160
- twk-46: (Nematoda Life Stage, in situ reporter) PMID:15338614; (Nematoda Life Stage, in situ reporter) PMID:25372608
- tbb-4 (Tubulin beta-4 chain): (Nematoda Life Stage, in situ reporter) PMID:26291158
- mcm-2: (Nematoda Life Stage, in situ reporter) PMID:15338614
- Y48C3A.1: (Nematoda Life Stage, in situ reporter) PMID:15338614
- srg-64: (Nematoda Life Stage, in situ reporter) PMID:29293491
- ufd-3: (Nematoda Life Stage, in situ reporter) PMID:15338614
- tbc-16: (Nematoda Life Stage, in situ reporter) PMID:15338614
- trp-1: (Nematoda Life Stage, in situ reporter) PMID:29883446
- octr-1: (Nematoda Life Stage, in situ reporter) PMID:15338614; (Nematoda Life Stage, in situ reporter) PMID:14568548; 1 more
- tpa-1: (Nematoda Life Stage, in situ reporter) PMID:15338614
- srxa-6: (Nematoda Life Stage, in situ reporter) PMID:15338614
- Y82E9BR.14: (Nematoda Life Stage, in situ reporter) PMID:15338614
- egl-19: (Nematoda Life Stage, in situ reporter) PMID:9321386; (Nematoda Life Stage, in situ reporter) PMID:15338614
- akt-2: (Nematoda Life Stage, in situ reporter) PMID:9716402; (Nematoda Life Stage, in situ reporter) PMID:31907982
- soc-2: (Nematoda Life Stage, in situ reporter) PMID:15338614
- ubc-14: (Nematoda Life Stage, in situ reporter) PMID:15338614
- str-262: (Nematoda Life Stage, in situ reporter) PMID:29293491
- ept-1: (Nematoda Life Stage, in situ reporter) PMID:15338614
- appg-1: (Nematoda Life Stage, in situ reporter) PMID:15338614
- pdfr-1: (Nematoda Life Stage, in situ reporter) PMID:15338614
- lrk-1: (Nematoda Life Stage, in situ reporter) PMID:19251702
- alg-2: (Nematoda Life Stage, in situ reporter) PMID:22448270; (adult Ce, expression assay) PMID:29927939; 1 more
- pgp-4: (Nematoda Life Stage, in situ reporter) PMID:15338614
- C17G10.1: (Nematoda Life Stage, in situ reporter) PMID:15338614
- casy-1: (Nematoda Life Stage, in situ reporter) PMID:29529030; (Nematoda Life Stage, in situ reporter) PMID:15338614
- nmt-1: (Nematoda Life Stage, in situ reporter) PMID:15338614
- C38H2.2: (Nematoda Life Stage, in situ reporter) PMID:15338614
- dmd-6: (Nematoda Life Stage, in situ reporter) PMID:23586691
- daf-3 (Smad protein daf-3): (Nematoda Life Stage, in situ reporter) PMID:9334330
- K04G7.1: (Nematoda Life Stage, in situ reporter) PMID:24058822
- eif-1: (Nematoda Life Stage, in situ reporter) PMID:15338614
- pxd-1: (Nematoda Life Stage, in situ reporter) PMID:15338614; (Nematoda Life Stage, in situ reporter) PMID:34549172

Structure: head neuron
neuron with its cell body situated in the head, excluding the pharynx.
Identifier: WBbt:0006751
Parent terms: is a neuron; part of head
Child terms with annotated genes: BAGR (85); BAGL (85); AWCR (130); AWCL (130); AWBR (111); AWBL (112); AWAR (92); AWAL (93); AVL (39); AVKR (53); AVKL (52); AVJR (46); AVJL (46); AVHR (40); AVHL (40); AVER (65); AVEL (65); AVDR (62); AVDL (62); AVBR (57); AVBL (57); AVAR (95); AVAL (95); AUAR (54); AUAL (55); ASKR (175); ASKL (177); ASJR (142); ASJL (144); ASIR (262); ASIL (262); ASHR (166); ASHL (167); ASGR (98); ASGL (99); ASER (165); ASEL (167); RIML (58); AQR (69); RIH (42); RID (58); RICR (55); RICL (55); RIBR (46); ALA (58); RIBL (46); AIZR (47); RIAR (47); AIZL (47); RIAL (48); AIYR (125); AIYL (126); AINR (47); AINL (47); AIMR (62); AIML (62); AIBR (50); AIBL (50); AIAR (50); AIAL (50)
